Organism: Homo sapiens
Source: Harmonizome dataset GeneRIF Biological Term Annotations
Set type: biological term
Association: gene-biological term associations from literature-supported statements describing functions of genes
Measurement: association by literature curation

Genes (9):
- FOLR1 (folate receptor alpha)
- FOLR2 (folate receptor beta)
- FOLR3 (folate receptor gamma)
- PDGFRA (platelet derived growth factor receptor alpha)
- RARA (retinoic acid receptor alpha)
- RARB (retinoic acid receptor beta)
- RARG (retinoic acid receptor gamma)
- SLC19A1 (solute carrier family 19 member 1)
- SLC2A1 (solute carrier family 2 member 1)

Gene set: meningomyelocele
